Organism: Caenorhabditis elegans
Source: Alliance of Genome Resources disease annotations
Evidence codes: IEA electronic annotation

Associated genes (1):
- atp-1 (ATP synthase subunit alpha, mitochondrial): implicated via orthology, IEA based on atp5f1a (Dre)

Disease: mitochondrial complex V (ATP synthase) deficiency nuclear type 4
A mitochondrial complex V (ATP synthase) deficiency that has material basis in mutation in the ATP5F1A gene on chromosome 18q21.1.
Identifier: DOID:0060333
Synonyms: MC5DN4; mitochondrial complex V (ATP synthase) deficiency, ATP5A1 type; mitochondrial complex V (ATP synthase) deficiency, encephalopathic, ATP5A1 type
Parent terms: is a mitochondrial complex V (ATP synthase) deficiency
Child terms with annotated genes: mitochondrial complex V (ATP synthase) deficiency nuclear type 4A (1); mitochondrial complex V (ATP synthase) deficiency nuclear type 4B (1)
